ROR2 (ROR family WNT receptor 2)
Homo sapiens, KEA3, Cheng.PPI library

Content: binding partners compiled by Cheng and colleagues

Interacting proteins (5):
FZD2, FZD5, IKBKG, MAGED1, WNT5A
